Compounds and their targets, DrugCentral
Organism: Yersinia pestis

biapenem: D-alanyl-D-alanine carboxypeptidase; D-alanyl-D-alanine carboxypeptidase penicillin-binding protein 6 (dacC; enzyme)
ertapenem: D-alanyl-D-alanine carboxypeptidase; D-alanyl-D-alanine carboxypeptidase penicillin-binding protein 6 (dacC; enzyme)
meropenem: D-alanyl-D-alanine carboxypeptidase; D-alanyl-D-alanine carboxypeptidase penicillin-binding protein 6 (dacC; enzyme)
